# ZNF333 (zinc finger protein 333)

Organism: Homo sapiens
Source: ChEA3 tissue library, endocrine glands
Content: genes co-expressed with the factor in samples of this tissue

Co-expressed genes (300):
DAAM1, MRPS23, SIX3, ZNF280B, INPP5F, PTGR3, SOX11, NEUROD1, MED19, ARID3A, LCMT2, RP11-628J14.1, NEUROD2, DCD, SHH, RNF152, NOVA1, RP11-179A10.2, SEZ6, RP11-154D6.2, SLC13A5, SCIN, ZC3H8, MTND4LP30, SLC24A2,
PAQR8, CRB1, PRRT2, NMD3, LRRC69, NKX3-1, ZNF3, KLLN, B3GNT7, KCNJ3, C16orf54, PPM1N, ABHD18, C5orf63, DNMT3A, GABRA3, PLAG1, DPP6, HS3ST1, GPM6A, MSR1, EFR3B, SHOX, CDIN1, PGBD4,
METTL2A, HINFP, PAN3, RP11-93O17.2, MIX23, LRTM1, RP11-79J24.1, RP11-341G2.3, AC018865.11, AC009237.6, ARL2BPP7, CTD-2027G2.1, DYNLL1P5, MRPS36P3, PTMAP6, RP11-132E11.3, RP11-380I20.2, RP11-390F10.3, RP11-432L12.1, RPS26P24, RP11-161P17.2, RP5-945F2.1, RP11-492L8.1, CDY11P, CTD-2535P7.2,
RP11-521F1.1, RP11-524L6.3, RP11-651H2.1, AC008984.5, CTC-461H2.3, DEFA11P, FABP12P1, IGHVII-65-1, KRTAP9-3, PTP4A1P5, RBMY1A3P, RP11-499P1.1, RP11-587P21.1, RP11-5K16.3, RP11-670N15.2, RP11-672A2.7, RP11-864G5.8, RP13-324D24.1, SEPTIN14P17, SLC2AXP1, TUBBP11, XXBAC-BPG13B8.11, OR2B3, RARRES2P7, RP11-856M7.7,
TRAV7, GS1-345D13.1, IGHVIII-82, OR7E159P, RP11-696N14.3, RP11-460E7.9, RP11-341A22.1, RP11-657G5.2, RP4-753D5.3, CFTRP3, CH507-236L23.4, RPP40P2, AC007274.2, AC008746.9, AC009237.13, AC009494.3, AC013269.5, AC018892.8, AC097499.2, AL591704.9, CDY12P, CDY13P, CDY14P, CDY23P, CHEK2P4,
CUX2P1, DEFB117, FAM8A5P, GS1-115M3.4, H2ACP1, HNRNPDP2, MTND3P24, MTND5P34, MTND6P10, OR10T2, OR52E2, RP11-213L8.1, RP11-25L5.2, RP11-421H10.2, RP11-428G5.6, RP11-434J24.3, RP11-450H5.3, RP11-485B17.3, RP11-512G4.1, RP11-529A4.10, RP11-776A13.4, RP11-993B23.1, RPL7AP13, RPS28P1, WI2-2221J1.1,
ABC12-47043100G14.2, ABC8-43014700C16.1, ABHD17AP7, AC005042.1, AC005626.3, AC005794.1, AC006070.12, AC006133.3, AC006160.8, AC006328.1, AC006335.10, AC006335.6, AC006366.3, AC006390.4, AC006445.1, AC006499.9, AC006989.2, AC007115.3, AC007322.1, AC007322.5, AC007322.7, AC007742.3, AC007967.2, AC007967.4, AC008622.1,
AC008641.1, AC008834.2, AC009121.1, LINC03052, AC009491.2, AC009892.2, AC009947.2, AC009963.4, AC009969.1, AC010086.5, AC010141.6, AC010141.8, AC010154.2, AC010492.4, AC010518.2, AC010518.3, AC011380.1, AC012005.2, AC012306.2, AC012363.1, AC015818.6, AC016734.1, AC017019.1, AC018902.1, AC022210.1,
AC026449.1, AC055866.1, AC063956.1, AC063956.2, AC069499.1, AC073130.2, AC078974.2, AC087499.8, AC087651.1, AC087651.2, AC091304.1, AC092601.1, AC092628.3, AC097463.2, AC098784.1, AC103563.6, AC104581.1, AC105009.1, AC114755.2, AC126407.1, AC127391.3, AC133104.2, AC137675.1, AF196972.10, AF228730.5,
AF254982.2, AL049872.1, AL133475.1, AL135842.1, AL138751.1, AL158839.1, AL162426.1, AL353997.11, AL356135.1, AL645922.1, AP000457.2, AP000567.27, AP001506.1, AP001888.1, AP006294.2, BPY2, BPY2B, BPY2C, BPY2DP, BTG4P1, BX682235.1, CCND3P2, CDRT15P2, CDY10P, CDY15P,
CDY17P, CDY18P, CDY19P, CDY1B, CDY20P, CDY22P, CDY2B, CDY3P, CDY5P, CDY8P, CDY9P, CH17-184J24.2, CH17-184J24.3, CH17-184J24.4, CH17-184J24.5, CH17-220P3.1, CH17-220P3.2, CH17-220P3.3, CH17-223I5.10, CH17-223I5.7, COL11A2P1, COX5BP8, CR753845.1, CR759815.1, CR847794.1,
CRIP1P1, CRYGGP, CST12P, CST2P1, CST9LP1, CT476828.1, CT476828.10, CT476828.12, CT476828.13, CT476828.14, CT476828.15, CT476828.16, CT476828.17, CT476828.18, CT476828.19, CT476828.2, CT476828.23, CT476828.24, CT476828.25, CT476828.3, CT476828.4, CT476828.6, CT476828.7, CT476828.8, CT476828.9
